Neuroendocrine Tumors
Homo sapiens, DisGeNET, curated associations

UMLS: C0206754
Class: Neoplastic Process

Associated genes (11):
- MEN1 (menin 1): score 0.50; CTD; 1 papers
- CDKN1B (cyclin dependent kinase inhibitor 1B): score 0.44; CTD; 1 papers
- SSTR2 (somatostatin receptor 2): score 0.40; CTD; 1 papers
- ATRX (ATRX chromatin remodeler): score 0.38; CTD; 1 papers
- DAXX (death domain associated protein): score 0.38; CTD; 1 papers
- BRAF (B-Raf proto-oncogene, serine/threonine kinase): score 0.37; CTD; 1 papers
- PTHLH (parathyroid hormone like hormone): score 0.32; CTD; 1 papers
- TYMS (thymidylate synthetase): score 0.32; CTD; 1 papers
- SSTR1 (somatostatin receptor 1): score 0.31; CTD; 1 papers
- SSTR3 (somatostatin receptor 3): score 0.31; CTD; 1 papers
- BAP1 (BRCA1 associated deubiquitinase 1): score 0.30; CTD; 1 papers
